Organism: Mus musculus
Source: miEAA, miRWalk Organs mature

microRNAs (13):
- mmu-miR-132-3p
- mmu-miR-124-3p
- mmu-miR-137-5p
- mmu-miR-155-5p
- mmu-miR-298-5p
- mmu-miR-29b-3p
- mmu-miR-219a-5p
- mmu-miR-23a-3p
- mmu-miR-351-5p
- mmu-miR-9-5p
- mmu-miR-134-5p
- mmu-miR-137-3p
- mmu-miR-23b-3p

microRNA set: Nervous System
